Disease: complex cortical dysplasia with other brain malformations 9
Species: Danio rerio
Database: Alliance of Genome Resources disease annotations
Description: A complex cortical dysplasia with other brain malformations characterized by profoundly impaired motor and cognitive development apparent from early infancy that has material basis in homozygous mutation in the CTNNA2 gene on chromosome 2p12.
Identifier: DOID:0061138
Synonyms: CDCBM9
Parent terms: is a autosomal recessive disease; is a complex cortical dysplasia with other brain malformations
Evidence codes: IEA electronic annotation

Associated genes (1):
- ctnna2 (catenin alpha 2): implicated via orthology, IEA based on CTNNA2 (Hsa)
